Organism: Dictyostelium discoideum
Source: Gene Ontology annotations
Aspect: biological process
Evidence codes: IMP mutant phenotype

Genes annotated directly (3):
- adrm1-1 (adhesion regulating molecule family protein): acts upstream of or within, IMP PMID:16987957
- adrm1-2 (adhesion regulating molecule family protein): acts upstream of or within, IMP PMID:16987957
- phg2 (ARK family protein kinase): acts upstream of or within, IMP PMID:16987957

GO term: cellular response to nutrient
Any process that results in a change in state or activity of a cell (in terms of movement, secretion, enzyme production, gene expression, etc.) as a result of a nutrient stimulus.
Identifier: GO:0031670
Parent terms: is a response to nutrient; is a cellular response to nutrient levels; is a cellular response to chemical stimulus
